# photoreceptor outer segment

Organism: Sus scrofa
Source: Gene Ontology annotations
Aspect: cellular component
Evidence codes: IBA biological aspect of ancestor; IEA electronic annotation; ISS sequence or structural similarity

The outer segment of a vertebrate photoreceptor that contains a stack of membrane discs embedded with photoreceptor proteins.

Genes annotated directly (5):
- GNAQ (G protein subunit alpha q): located in, ISS (part of retina)
- GNA11 (G protein subunit alpha 11): located in, ISS (part of retina)
- GRK1 (G protein-coupled receptor kinase 1): is active in, IEA
- GRK7 (G protein-coupled receptor kinase 7): is active in, IEA
- SAG (S-antigen visual arrestin): is active in, IBA | located in, IEA; ISS

Genes annotated directly: located in, IEA (34):
- ABCA4 (ATP binding cassette subfamily A member 4)
- ARR3 (arrestin 3)
- CEP250 (centrosomal protein 250)
- CERKL (ceramide kinase like)
- CFAP410 (cilia and flagella associated protein 410)
- CIB2 (calcium and integrin binding family member 2)
- CRB1 (crumbs cell polarity complex component 1)
- GUCA1A (guanylate cyclase activator 1A)
- GUCA1B (guanylate cyclase activator 1B)
- GUCY2D (guanylate cyclase 2D, retinal)
- IFT20 (intraflagellar transport 20)
- IMPG1 (interphotoreceptor matrix proteoglycan 1)
- IQCB1 (IQ motif containing B1)
- LYAR (Ly1 antibody reactive)
- MAGI2 (membrane associated guanylate kinase, WW and PDZ domain containing 2)
- MAP1A (microtubule associated protein 1A)
- MAP1B (microtubule associated protein 1B)
- MYO3B (myosin IIIB)
- MYO7A (myosin VIIA)
- MYRIP (myosin VIIA and Rab interacting protein)
- OCRL (OCRL inositol polyphosphate-5-phosphatase)
- PCDH15 (protocadherin related 15)
- PDE6B (phosphodiesterase 6B)
- PEX6 (peroxisomal biogenesis factor 6)
- PIP4K2A (phosphatidylinositol-5-phosphate 4-kinase type 2 alpha)
- PRPH2 (peripherin 2)
- PTGS1 (prostaglandin-endoperoxide synthase 1)
- RAB27A (RAB27A, member RAS oncogene family)
- RD3 (RD3 regulator of GUCY2D)
- RGS9BP (regulator of G protein signaling 9 binding protein)
- ROM1 (retinal outer segment membrane protein 1)
- RP1
- VCAN (versican)
- WDR19 (WD repeat domain 19)

Genes annotated directly: is active in, IBA (4):
- CNGB1 (cyclic nucleotide gated channel subunit beta 1)
- GNAT2 (G protein subunit alpha transducin 2)
- GNAT3 (G protein subunit alpha transducin 3)
- OPN5 (opsin 5)

Genes annotated directly: is active in, IBA | located in, IEA (6):
GNAT1 CNGB3 PDC OPN1SW RHO PCARE

Further genes annotated to more specific terms (13):
PDE6C SLC24A1 PDE6G PRCD SPTBN5 SLC24A4 PROM1 ANK3 SPATA7 PDE6A ATP1A4 PDE6H CDHR1

Identifier: GO:0001750
Parent terms: is a cellular anatomical structure; part of photoreceptor cell cilium
Child terms with annotated genes: photoreceptor outer segment membrane (16); photoreceptor disc membrane (6); cone photoreceptor outer segment (4); rod photoreceptor outer segment (4)
